Immunodeficiency due to ficolin3 deficiency
Homo sapiens, Orphanet rare diseases and associated genes

Immunodeficiency due to ficolin3 deficiency is a rare, genetic, immunodeficiency due to a complement cascade protein anomaly characterized by low or undetectable serum ficolin3 levels, susceptibility to infections, and possibly autoimmunity. The presentation is variable, from perinatal necrotizing enterocolitis and recurrent skin infections with Staphylococcus aureus to childhood-onset recurrent pulmonary infections leading to brain abscesses and pulmonary fibrosis, to membranous nephropathy. In some patients, clinical consequences of ficolin3 deficiency were not clear.

Identifier: ORPHA:331190
Parent terms: is a Immunodeficiency due to a complement cascade component deficiency

Associated genes (1):
- FCN3 (ficolin 3): disease-causing germline mutation(s), PMID:19535802
